GO term: endoplasmic reticulum-autophagosome adaptor activity
Species: Drosophila melanogaster
Database: Gene Ontology annotations
Description: The binding activity of a molecule that brings together an ER membrane and an autophagosome membrane during reticulophagy.
Identifier: GO:0140506
Synonyms: autophagosome-endoplasmic reticulum anchor; autophagosome-ER anchor; ER- autophagosome anchor
Parent terms: is a autophagosome-membrane adaptor activity; is a endoplasmic reticulum-organelle membrane tether activity
Aspect: molecular function
Evidence codes: IDA direct assay

Genes annotated directly (3):
- atl (atlastin): enables, IDA (has input Atg8a; part of reticulophagy) PMID:37633267
- Rtnl1 (Reticulon-like1): enables, IDA (has input Atg8a; part of reticulophagy) PMID:37633267
- Trp1 (Translocation protein 1): enables, IDA (has input Atg8a; part of reticulophagy) PMID:37633267
